PPCDC (Homo sapiens): relations recorded in curated interaction databases

PPCDC interacts with CENPT (IntAct/HPRD) [PMID 16169070]; DBI (IntAct/HPRD) [PMID 16169070]; DCPS (BioGRID) [PMID 29478914]; DDIT4L (IntAct/BioGRID) [PMID 32296183]; FOXR1 (IntAct/BioGRID) [PMID 25416956, 31515488, 32296183]; NAA80 (IntAct/BioGRID) [PMID 32296183]; NTAQ1 (IntAct/BioGRID) [PMID 25416956, 32296183]; PLEKHF2 (IntAct/BioGRID) [PMID 32296183]; PPIG (IntAct/BioGRID) [PMID 25416956]; PSMA1 (IntAct/BioGRID) [PMID 21516116]; RNF8 (IntAct) [PMID 32296183]; SREK1IP1 (IntAct/BioGRID) [PMID 25416956]; TGM7 (IntAct) [PMID 32296183]; TXN2 (IntAct/BioGRID) [PMID 25416956, 32296183]; UBE2I (BioGRID) [PMID 32296183]; ZNF232 (IntAct/BioGRID) [PMID 21516116, 25416956, 32296183].